Organism: Homo sapiens
Source: miEAA, miRTarBase mature

microRNAs (2):
hsa-miR-29b-3p, hsa-miR-29c-3p

microRNA set: MMP24
